Organism: Homo sapiens
Source: Harmonizome dataset Reactome Pathways 2024
Set type: pathway
Association: protein-pathway associations from curated pathways
Measurement: association by literature curation

Genes (42):
PSMB3, PSMA3, PSMB1, PSMD11, PSMB5, PSMC6, PSMB4, PSMD3, BTRC, PSMD12, PSMC5, ADRM1, UBB, RPS27A, CUL1, PSMA4, PSMD2, UBC, PSMA7, PSMD1, GSK3B, PSMC1, SKP1, NFE2L2, PSMA2,
PSMC2, PSMD7, PSMB2, PSMD8, PSMD13, SEM1, PSMA5, PSMA6, PSMD6, RBX1, PSMB7, PSMA1, UBA52, PSMC3, PSMB6, PSMD14, PSMC4

Set: GSK3B and BTRC:CUL1-mediated-degradation of NFE2L2
Link: https://reactome.org/PathwayBrowser/#/R-HSA-9762114
